N,N-Diethyl-3-methylbenzamide CTD 00005758
Homo sapiens, Enrichr library DSigDB

Set type: genes related to a drug: targets, kinase assay hits, perturbation signatures and literature links
Resource: http://tanlab.ucdenver.edu/DSigDB/DSigDBv1.0/

Genes (13):
CYP2D6, ACHE, BCHE, CYP2C19, CYP3A5, AHR, CYP2E1, CYP2B6, CYP2A6, ESR1, CYP3A4, CYP1A2, HPGD
